GO term: dephospho-CoA kinase activity
Species: Aspergillus nidulans FGSC A4
Database: Gene Ontology annotations
Description: Catalysis of the reaction: 3'-dephospho-CoA + ATP = ADP + CoA + 2 H+.
Identifier: GO:0004140
Parent terms: is a kinase activity; is a phosphotransferase activity, alcohol group as acceptor
Aspect: molecular function
Evidence codes: IBA biological aspect of ancestor; IEA electronic annotation

Genes annotated directly (1):
- ANIA_11040 (putative dephospho-CoA kinase): enables, IBA; IEA

Genes annotated directly: enables, IBA (6):
ANIA_10196, ANIA_11033, ANIA_08443, ANIA_07754, ANIA_02473, ANIA_01694
